Organism: Homo sapiens
Source: miEAA, NPInter mature

microRNAs (43):
hsa-miR-103a-2-5p, hsa-miR-107, hsa-miR-1200, hsa-miR-1228-3p, hsa-miR-125a-3p, hsa-miR-1302, hsa-miR-143-3p, hsa-miR-145-3p, hsa-miR-155-3p, hsa-miR-15a-3p, hsa-miR-183-3p, hsa-miR-18a-3p, hsa-miR-18b-3p, hsa-miR-205-3p, hsa-miR-221-3p, hsa-miR-222-3p, hsa-miR-2276-3p, hsa-miR-3119, hsa-miR-3140-3p, hsa-miR-3144-3p, hsa-miR-3152-3p, hsa-miR-3171, hsa-miR-335-3p, hsa-miR-338-3p, hsa-miR-373-3p,
hsa-miR-378a-3p, hsa-miR-4297, hsa-miR-4328, hsa-miR-450b-3p, hsa-miR-452-3p, hsa-miR-499a-3p, hsa-miR-513a-3p, hsa-miR-516a-3p, hsa-miR-516b-3p, hsa-miR-518e-3p, hsa-miR-520b-3p, hsa-miR-520c-3p, hsa-miR-520d-3p, hsa-miR-520f-3p, hsa-miR-544a, hsa-miR-568, hsa-miR-643, hsa-miR-766-3p

microRNA set: TTC8
